Curated Gene Ontology annotations of one organism
Evidence codes: ISS sequence or structural similarity

cell septum (cellular component, GO:0030428)
- lyrA (Lysostaphin resistance protein A): located in, ISS

cytoplasm (cellular component, GO:0005737)
- ahpC (Alkyl hydroperoxide reductase C): located in, ISS

cytosol (cellular component, GO:0005829)
- ald (Alanine dehydrogenase): located in, ISS

plasma membrane (cellular component, GO:0005886)
- ltaA (Proton-coupled antiporter flippase LtaA): located in, ISS
- SSP1834 (Type II NADH:quinone oxidoreductase): located in, ISS
- lyrA: located in, ISS

L-alanine catabolic process (biological process, GO:0042853)
- ald: involved in, ISS

L-threonine metabolic process (biological process, GO:0006566)
- ilvA (L-threonine dehydratase biosynthetic IlvA): involved in, ISS

cell redox homeostasis (biological process, GO:0045454)
- SSP1311 (Bacilliredoxin SSP1311): involved in, ISS
- SSP1241 (Bacilliredoxin SSP1241): involved in, ISS

glycerol metabolic process (biological process, GO:0006071)
- glpK (Glycerol kinase): involved in, ISS

(S)-2-(5-amino-1-(5-phospho-D-ribosyl)imidazole-4-carboxamido) succinate lyase (fumarate-forming) activity (molecular function, GO:0070626)
- purB (Adenylosuccinate lyase): enables, ISS

ATP-dependent diacylglycerol kinase activity (molecular function, GO:0004143)
- dagK (Diacylglycerol kinase): enables, ISS

L-alanine dehydrogenase (NAD+) activity (molecular function, GO:0000286)
- ald: enables, ISS

N6-(1,2-dicarboxyethyl)AMP AMP-lyase (fumarate-forming) activity (molecular function, GO:0004018)
- purB: enables, ISS

NADH dehydrogenase (quinone) (non-electrogenic) activity (molecular function, GO:0050136)
- SSP1834: enables, ISS

NADH-dependent peroxiredoxin activity (molecular function, GO:0102039)
- ahpC: enables, ISS

S-methyl-5-thioadenosine phosphorylase activity (molecular function, GO:0017061)
- pgeF (Peptidoglycan editing factor PgeF): enables, ISS

adenosine deaminase activity (molecular function, GO:0004000)
- pgeF: enables, ISS

dihydrolipoyllysine-residue succinyltransferase activity (molecular function, GO:0004149)
- odhB (Dihydrolipoyllysine-residue succinyltransferase component of 2-oxoglutarate dehydrogenase complex): enables, ISS

glycerol kinase activity (molecular function, GO:0004370)
- glpK: enables, ISS

glycine-tRNA ligase activity (molecular function, GO:0004820)
- glyQS (Glycine--tRNA ligase): enables, ISS

manganese ion binding (molecular function, GO:0030145)
- SSP1012 (Putative dipeptidase SSP1012): enables, ISS

phosphatidate cytidylyltransferase activity (molecular function, GO:0004605)
- cdsA (Phosphatidate cytidylyltransferase): enables, ISS

proline:sodium symporter activity (molecular function, GO:0005298)
- putP1 (Sodium/proline symporter 1): enables, ISS
- putP2 (Sodium/proline symporter 2): enables, ISS

protein dimerization activity (molecular function, GO:0046983)
- glyQS: enables, ISS

protein histidine kinase activity (molecular function, GO:0004673)
- walK (Sensor protein kinase WalK): enables, ISS

superoxide dismutase activity (molecular function, GO:0004784)
- sodA (Superoxide dismutase [Mn/Fe]): enables, ISS

thiaminase activity (molecular function, GO:0050334)
- tenA (Aminopyrimidine aminohydrolase): enables, ISS

type I site-specific deoxyribonuclease activity (molecular function, GO:0009035)
- hsdR (Type I restriction enzyme SsaAORF53P endonuclease subunit): enables, ISS

zinc ion binding (molecular function, GO:0008270)
- SSP1012: NOT enables, ISS

Organism: Staphylococcus saprophyticus subsp. saprophyticus ATCC 15305 = NCTC 7292
